HYDROXYCHLOROQUINE-UP SARS-COV-2-S3-4
Homo sapiens, Enrichr library Enrichr Users Contributed Lists 2020

Set type: gene lists contributed by users
Resource: https://maayanlab.cloud/Enrichr

Up-regulated or higher (120):
ADAR, APOBEC3B, APOBEC3D, APOBEC3F, APOBEC3G, APOBEC3H, APOL1, APOL2, APOL3, APOL4, APOL6, B4GALT5, BATF2, BST2, CASP1, CCL2, CCL22, CCL5, CD274, CD69, CH25H, CMPK2, CXCL1, CXCL10, CXCL11,
CXCL2, CXCL3, DCP1A, DDX60, DTX3L, DUSP5, EIF2AK2, EPSTI1, EREG, F3, FBXO6, GBP1, GBP2, GBP3, GBP5, GMPR, IDO1, IER3, IFI35, IFI44, IFI44L, IFIH1, IFIT1, IFIT1B, IFIT2,
IFIT3, IFITM1, IFITM2, IFITM3, IL15RA, IL6, IRF1, IRF2, IRF7, ISG15, ISG20, KMO, LAP3, LYN, MAFF, MNDA, MT1X, MT2A, MX1, MX2, MYD88, NAMPT, NFKBIA, NLRC5, NMI,
NUB1, OAS1, OAS2, OAS3, OASL, OPTN, PARP12, PARP14, PARP9, PLSCR1, PNPT1, PPM1K, PSMB8, PSMB9, PYHIN1, RND3, RNF19B, RNF213, RSAD2, RTP4, SAMD9L, SAT1, SOD2, SP110, SP140,
SP140L, STAT1, STAT2, TAP1, TDRD7, THEMIS2, TMEM140, TNFAIP3, TNFSF10, TNFSF13B, TRAFD1, TRIM21, TRIM25, UBA7, UBE2L6, USP18, USP41P, XAF1, XRN1, ZNFX1
